# ferrichrome transmembrane transporter activity

Organism: Pseudomonas aeruginosa PAO1
Source: Gene Ontology annotations
Aspect: molecular function
Evidence codes: IMP mutant phenotype

Enables the directed movement of a ferrichrome from one side of a membrane to the other. Ferrichromes are any of a group of growth-promoting Fe(III) chelates formed by various genera of microfungi. They are homodetic cyclic hexapeptides made up of a tripeptide of glycine (or other small neutral amino acids) and a tripeptide of an N'acyl-N4-hydroxy-L-ornithine.

Genes annotated directly (1):
- fiuA (ferrichrome receptor FiuA): enables, IMP PMID:16484199; IMP PMID:20047910

Identifier: GO:0042929
Parent terms: is a siderophore-iron transmembrane transporter activity
